Organism: Homo sapiens
Source: Enrichr library Elsevier Pathway Collection
Set type: genes taking part in a curated pathway
Resource: http://www.transgene.ru/disease-pathways/

Genes (39):
- ESR1 (estrogen receptor 1)
- CYP1A1 (cytochrome P450 family 1 subfamily A member 1)
- PTGS2 (prostaglandin-endoperoxide synthase 2)
- PTGES3 (prostaglandin E synthase 3)
- AR (androgen receptor)
- RB1 (RB transcriptional corepressor 1)
- STAT1 (signal transducer and activator of transcription 1)
- AHRR (aryl hydrocarbon receptor repressor)
- ARNT (aryl hydrocarbon receptor nuclear translocator)
- EGFR (epidermal growth factor receptor)
- PTK2 (protein tyrosine kinase 2)
- AIP (AHR interacting HSP90 co-chaperone)
- MAF (MAF bZIP transcription factor)
- ESR2 (estrogen receptor 2)
- RASGRF1 (Ras protein specific guanine nucleotide releasing factor 1)
- MAP2K1 (mitogen-activated protein kinase kinase 1)
- PAK1 (p21 (RAC1) activated kinase 1)
- NCOA2 (nuclear receptor coactivator 2)
- EP300 (EP300 lysine acetyltransferase)
- CYP1B1 (cytochrome P450 family 1 subfamily B member 1)
- CYP1A2 (cytochrome P450 family 1 subfamily A member 2)
- NQO1 (NAD(P)H quinone dehydrogenase 1)
- NCK1 (NCK adaptor protein 1)
- AHR (aryl hydrocarbon receptor)
- MAPK1 (mitogen-activated protein kinase 1)
- NCOA1 (nuclear receptor coactivator 1)
- AKT1 (AKT serine/threonine kinase 1)
- RELB (RELB proto-oncogene, NF-kB subunit)
- E2F1 (E2F transcription factor 1)
- NCOA3 (nuclear receptor coactivator 3)
- STAT5A (signal transducer and activator of transcription 5A)
- PDPK1 (3-phosphoinositide dependent protein kinase 1)
- GTF2B (general transcription factor IIB)
- UGT1A6 (UDP glucuronosyltransferase family 1 member A6)
- NFE2L2 (NFE2 like bZIP transcription factor 2)
- RASGRP3 (RAS guanyl releasing protein 3)
- SRC (SRC proto-oncogene, non-receptor tyrosine kinase)
- CYP2S1 (cytochrome P450 family 2 subfamily S member 1)
- ALDH3A1 (aldehyde dehydrogenase 3 family member A1)

Gene list: Aryl Hydrocarbon Receptor Genomic and non-Genomic Signaling
